Organism: Caenorhabditis elegans
Source: WormEnrichr library GO Biological Process AutoRIF
Set type: genes linked to the term through PubMed papers that mention both

Genes (24):
alr-1, ced-10, daf-12, egl-43, egl-5, enu-3.1, exp-1, F46C5.9, gsa-1, ham-2, lin-11, mab-9, tba-1, tbb-2, unc-115, unc-31, unc-40, unc-5, unc-59, unc-6, unc-61, unc-73, unc-86, vab-8

Gene list: regulation of motor neuron migration (GO:1905483)
